Transcription factor: ZNF571 (zinc finger protein 571)
Species: Homo sapiens
Database: ChEA3 tissue library, innate immunity
Content: genes co-expressed with the factor in samples of this tissue

Co-expressed genes (300):
ALOX12P2, ZKSCAN3, PRDM9, TM4SF18, DUX4L46, PKHD1, GADL1, OLA1P3, COQ10A, C4BPB, FCRL2, DMBT1, CAPN13, PTPN3, TMC1, C19orf44, ZNF519, RP11-430H12.2, CAPS2, EFCAB5, DYDC2, FAM186A, ZNF814, ACSM2A, GTF2IP2,
SPATA6L, CCNYL2, ZNF670-ZNF695, PDE11A, RP11-792A8.3, KIF6, LA16C-17H1.3, HSD17B2, ROCK1P1, LHFPL5, UNC80, TAC4, MTRFR, IGFL4, PTCHD1, AC019181.3, GUSBP2, RPL31P52, EPPIN, GTF2IP6, WTIP, RP11-49K24.5, RP11-775L16.1, RP11-216M21.1, EFCAB3,
AL023806.1, HOXA4, AC016694.2, SHC4, SLC25A15P3, ZNF705B, POM121L6P, ATP2C2, RP11-106D4.3, HPR, RP11-263C24.3, RP11-322D14.1, RP11-526K21.2, ZC3H11D, RP11-760D2.12, UBE3D, DUX4L16, RP11-70K10.2, CIMIP2C, EVX1, OR52M1, OR1S1, HMGB1P45, AC009945.4, TAS2R43,
RP11-777F6.3, CTD-2195M18.2, KRTAP5-4, CTD-3233P19.7, OR2X1P, ERVW-1, OR5D14, CYMP, HLA-Z, NDUFA5P3, MTCO2P3, OR4K17, RP5-892G5.2, HMGN2P30, RPS27P22, CLK3P2, AC010086.1, ZNF29P, IGHV3-11, NACAP7, TRAV18, RP11-730A19.5, RP11-562A8.1, OFD1P17, AC141272.1,
FMR1NB, RP11-361M10.3, TMEM256P2, NDUFB4P8, RNF138P1, RDH16, KRT8P3, CCDC169, C6orf58, ZDHHC20P4, FAM153B, POM121L14P, ZNF365, SACK1F, SLC6A20, ADH4, CIAPIN1P, RHOQP1, SIM2, ZNF493, CTA-351J1.1, CHRNG, RP11-883G10.1, POU5F1P4, ATP8A2P3,
RPSAP43, AC006946.12, TAS1R3, RP11-157F20.1, IGLV1-47, TRAPPC3L, AC008746.5, SLCO1A2, RP11-403I13.10, FDPSP6, RP11-280O24.3, TEX9, CD19, ANKRD36BP2, CPNE5, AC012513.4, GPX6, RP11-532F6.2, RP3-449O17.1, RP11-723O4.3, CCDC122, KIR3DX1, CYB5R5, MS4A10, AC068134.10,
NT5DC3, PCSK7, SPTLC3, TMEM40, RP11-173E2.1, MLANA, RPL21P7, TMC7, KIAA2012, AC093838.4, PCDHA10, LRRC74B, DLEU1, FARP2, TPD52L1, ZNF37BP, C10orf71, RP11-364L4.1, CCDC125, RP11-344P13.3, RP11-749H20.3, TNFRSF13B, DQX1, PROM2, C20orf204,
CYP4F11, FRMD8P1, OCLM, ASLP1, PDE6A, MUC12, FAM47E, RP5-1000K24.2, ARHGAP28, HERC2P3, HYKK, TMEM154, KRT72, ANKLE1, CTD-2554C21.2, EFCAB12, ZNF669, GNRHR2, RP11-99A14.1, WDR87, GRM4, CCL16, POM121L7P, AKR1B15, IGHJ3,
NXNL2, FYB2, EFCAB6, RP11-486M3.3, RHD, FGF13, SERPINA2, TRPV3, LRRC56, RP1L1, CTD-2026D20.3, LRRC14B, XRCC2, KRT18P59, FAM185BP, ANKRD20A19P, POU5F1B, POTEI, RP11-234N17.1, SNTG1, ATG9B, ZNF429, RP11-23J18.1, GDA, CCDC148,
ZNF461, FBXO15, GALR1, TPRXL, SLC14A2, SLC22A25, RPL35AP21, RP11-551L14.4, PPP5D1P, NFE2L3P1, XKR5, GOLGA2P5, LCLAT1, KLRD1, SMARCE1P5, ZNF321P, KCNJ16, ABHD12B, LINC00680, HRG, ZNF716, TSPAN10, RP11-386I23.1, MISO1, FDPSP3,
PLXDC1, TNR, KCNV1, AP002962.1, TEX35, GPR4, LPAL2, HTR3B, C12orf60, ANKRD30B, TIGD1, IGHV4-31, DYNAP, HTN1, SH2D3C, CORIN, UGT2B15, FABP2, IYD, CTD-3006G17.2, CTD-2311M21.2, CUZD1, RP11-526A4.1, CT476828.21, CT476828.5,
WDR89, LGI1, DMBT1L1, FAM106A, RP11-307A17.2, HMGN1P10, TBCK, DDX53, PIF1, EFHC1, SLC1A6, REDIC1, UBTFL8, RP11-15G8.1, RASSF6, A2ML1, TMEM116, RP11-544A12.5, POLN, MEIOC, LINC02898, AC009299.4, SCART1, HELB, CTD-2062A1.2
